# PBMC-L3-Intermediate B Cell, Lambda Light Chain

Organism: Homo sapiens
Source: Enrichr library Azimuth 2023
Set type: marker genes of a cell type
Resource: https://azimuth.hubmapconsortium.org/

Genes (9):
- BANK1 (B cell scaffold protein with ankyrin repeats 1)
- CD22 (CD22 molecule)
- CD79A (CD79a molecule)
- IGHD (immunoglobulin heavy constant delta)
- IGHM (immunoglobulin heavy constant mu)
- IGLC2 (immunoglobulin lambda constant 2)
- IGLC3 (immunoglobulin lambda constant 3 (Kern-Oz+ marker))
- TNFRSF13B (TNF receptor superfamily member 13B)
- TNFRSF13C (TNF receptor superfamily member 13C)
